Compound: PD228779
Species: Homo sapiens
Database: Probes & Drugs

Targets (6):
- HTT (huntingtin): biochemical pActivity 4.9
- AMPC: biochemical pActivity 5.9
- LMNA (lamin A/C): biochemical pActivity 4.75
- GAA (alpha glucosidase): biochemical pActivity 6.75
- KDM4E (lysine demethylase 4E): biochemical pActivity 4.4
- HPGD (15-hydroxyprostaglandin dehydrogenase): biochemical pActivity 4.6
